BDP1 (BDP1 general transcription factor IIIB subunit)
Homo sapiens, GTRD 20.06

Method: at least one ChIP-seq meta-cluster of the factor in the promoter, -1000 to +100 bp from the transcription start site

Bound genes (1679):
A4GALT, AATF, ABCA7, ABCB9, ABHD12, ABHD16A, ABLIM1, AC002128.1, AC003043.1, AC005329.2, AC005332.6, AC005523.1, AC006111.1, AC006238.1, AC007728.3, AC008443.4, AC008870.1, AC009065.7, AC009432.1, AC010319.3, AC011120.1, AC011468.5, AC016588.1, AC016687.2, AC018695.2,
AC018752.1, AC020910.2, AC023449.2, AC024257.5, AC025183.3, AC025257.1, AC025752.1, AC026356.1, AC026369.2, AC051619.8, AC055855.1, AC067852.3, AC073896.4, AC074032.1, AC074050.4, AC079305.3, AC084082.1, AC084876.1, AC087286.4, AC087565.2, AC090360.1, AC090617.2, AC090912.3, AC091544.5, AC091563.1,
AC092634.4, AC093072.1, AC099398.1, AC104118.1, AC104564.2, AC108051.1, AC108134.2, AC114763.2, AC114956.1, AC119427.1, AC124057.1, AC124254.2, AC138466.3, AC243571.2, AC244090.3, AC245014.1, AC245884.1, AC246785.3, ACO2, ACOX1, ACOX2, ACSL6, ACTB, ACTE1P, ACTR3-AS1,
ADAD2, ADAM17, ADAM33, ADCY3, ADCY4, ADCY5, ADGRD1, ADGRE5, ADGRF4, ADGRL1, ADGRV1, AEBP1, AF131215.5, AF287957.1, AFAP1-AS1, AGBL5, AGBL5-AS1, AGFG2, AGTR1, AHDC1, AIRIM, AJ003147.1, AJUBA, AKAP10, AKAP8L,
AKAP9, AKT2, AL009181.1, AL034428.1, AL049569.1, AL109659.2, AL121944.1, AL133240.1, AL135818.1, AL136304.1, AL136307.1, AL139099.4, AL139118.1, AL160006.1, AL160313.2, AL162391.1, AL354919.2, AL355607.1, AL357673.2, AL360181.2, AL390816.1, AL445493.2, AL513327.1, AL583810.2, AL583810.3,
AL589765.1, AL591845.1, AL592071.1, AL592146.1, AL592402.1, AL627171.1, AL645924.1, ALAD, ALDOA, ALG2, ALMS1P1, ALOXE3, AMBRA1, ANAPC2, ANG, ANK3, ANKDD1A, ANKRD11, ANKRD13C, ANKRD29, ANKRD49, ANO2, ANTKMT, ANXA11, ANXA9,
AP000233.1, AP000317.1, AP001065.2, AP001107.6, AP001189.3, AP001267.4, AP001628.2, AP006748.1, AP1G2, AP3D1, AP3S1, AP5S1, APC2, APRT, ARAP1, ARHGAP22, ARHGAP23, ARHGAP44, ARHGAP45, ARHGEF17, ARHGEF7, ARID3A, ARL10, ARL5C, ARMC2,
ARPP19, ARRDC3, ASAH1, ATG101, ATG12, ATG5, ATOSB, ATP2A2, ATP2B2, ATP5PO, ATP6V0D1, ATP6V1E1, ATPAF1, ATPAF2, ATRNL1, AUP1, AURKA, AXDND1, B3GALT4, B4GALT7, B4GAT1, B4GAT1-DT, BARX1, BATF2, BBC3,
BBS9, BCAR3, BCAT1, BCL2L13, BCO2, BCYRN1, BDKRB1, BEX4, BIK, BIVM, BMF, BOD1, BPIFB1, BRD3OS, BRD4, BRD9, BRICD5, BSCL2, BTK, C10orf90, C1orf159, C1orf56, C2CD2L, C2orf42, C8G,
CA10, CA3, CABIN1, CACNA1A, CACNA1D, CACNA2D1, CAD, CALML4, CALY, CAMK2G, CAMKV, CAPN8, CAPRIN1, CARD14, CARD8-AS1, CARF, CASC8, CATSPER2P1, CBX7, CBY2, CCDC107, CCDC157, CCDC174, CCDC184, CCDC33,
CCDC51, CCDC59, CCDC86P1, CCN5, CCR1, CCT8, CD151, CD226, CD6, CD79B, CD81, CD83P1, CDA, CDC42SE1, CDCA3, CDHR2, CDK12, CDK5RAP2, CDKL4, CECR2, CELF3, CEP131, CEP135, CEP162, CEP192,
CEP72, CERCAM, CERT1, CES5A, CFAP418, CFAP61, CFAP99, CGB1, CGB2, CHD1, CHD1L, CHD3, CHD4, CHFR, CHRNA2, CIT, CLBA1, CLIP2, CLNK, CLNS1A, CLSTN3, CLUHP3, CNBD2, CNOT1, CNTN2,
CNTNAP1, COA7, COG2, COG4, COL16A1, COL17A1, COL1A1, COL27A1, COL7A1, COLGALT1, COMMD1, COMMD9, COMTD1, COPB2, COPZ2, COQ8A, CORIN, CORIN-AS1, CORO6, COTL1, COX14, COX19, COX6CP7, CP, CPM,
CPPED1, CPSF4, CPT1B, CPT2, CRHBP, CRIPTO3, CRLS1, CRNKL1, CROCC, CRYBG3, CRYZ, CSMD1, CSRP1-AS1, CSTF1, CTC1, CTDSP2, CTDSPL, CTNNA2, CTNNBL1, CUZD1, CWC15, CWC25, CXXC1, CXXC5, CYB561A3,
CYBRD1, CYP11A1, CYP1B1, CYP4F3, CYP4F8, CYTH1, DCAF10, DCAF15, DCAF17, DCAF4, DCTN5, DCTN6, DCTN6-DT, DCUN1D2, DDR1, DDX10, DDX19A, DDX24, DDX52, DECR2, DEF8, DENND2C, DGCR2, DGCR8, DGKA,
DHX57, DIAPH1, DIP2A, DIP2C, DIS3L2, DKK3, DMBX1, DMKN, DMTN, DNAAF5, DNAH11, DNAJB12, DNAJB6P1, DNAJC4, DNAJC6, DNAJC7, DNHD1, DNM2, DOCK3, DOT1L, DPF1, DPF2, DPH1, DPP3P2, DPP8,
DPP9, DRC7, DST, DTNB, DTX4, DUOXA1, DUSP29, DVL2, DYM, ECE1, EDC4, EDEM3, EEF1GP7, EFCAB10-AS1, EFEMP2, EHBP1-AS1, EHD4-AS1, EHMT1, EIF2B3, EIF3E, EIF3K, EIF4A1, EIF4A3, EIF4G1, ELAPOR1,
ELF1, ELL3, ENGASE, ENOSF1, ENSG00000115239, ENSG00000125514, ENSG00000139323, ENSG00000151327, ENSG00000159216, ENSG00000163156, ENSG00000171483, ENSG00000181135, ENSG00000183663, ENSG00000187534, ENSG00000188459, ENSG00000188985, ENSG00000197099, ENSG00000201912, ENSG00000204709, ENSG00000213122, ENSG00000213386, ENSG00000214869, ENSG00000215440, ENSG00000215483, ENSG00000218748,
ENSG00000219870, ENSG00000221031, ENSG00000222460, ENSG00000223475, ENSG00000223485, ENSG00000223635, ENSG00000223847, ENSG00000224078, ENSG00000224157, ENSG00000224256, ENSG00000224352, ENSG00000224614, ENSG00000225463, ENSG00000225640, ENSG00000226188, ENSG00000226465, ENSG00000226878, ENSG00000226900, ENSG00000226977, ENSG00000227054, ENSG00000227563, ENSG00000227722, ENSG00000227893, ENSG00000228703, ENSG00000228982,
ENSG00000229435, ENSG00000230021, ENSG00000230530, ENSG00000230777, ENSG00000230879, ENSG00000231086, ENSG00000231313, ENSG00000231856, ENSG00000231909, ENSG00000231937, ENSG00000232022, ENSG00000232118, ENSG00000232249, ENSG00000232835, ENSG00000233098, ENSG00000233183, ENSG00000233672, ENSG00000233713, ENSG00000233733, ENSG00000233851, ENSG00000234122, ENSG00000234169, ENSG00000234569, ENSG00000234814, ENSG00000234819,
ENSG00000235044, ENSG00000235072, ENSG00000235366, ENSG00000235685, ENSG00000235743, ENSG00000235763, ENSG00000235908, ENSG00000236065, ENSG00000236408, ENSG00000236445, ENSG00000236491, ENSG00000236555, ENSG00000236867, ENSG00000236928, ENSG00000237139, ENSG00000237276, ENSG00000237279, ENSG00000237493, ENSG00000237539, ENSG00000237557, ENSG00000237685, ENSG00000237864, ENSG00000238254, ENSG00000239207, ENSG00000239263,
ENSG00000239670, ENSG00000239941, ENSG00000239944, ENSG00000240216, ENSG00000240298, ENSG00000241993, ENSG00000242444, ENSG00000242741, ENSG00000242797, ENSG00000244292, ENSG00000245526, ENSG00000247199, ENSG00000248452, ENSG00000248740, ENSG00000248929, ENSG00000249031, ENSG00000250222, ENSG00000250316, ENSG00000250910, ENSG00000251357, ENSG00000251744, ENSG00000252870, ENSG00000253216, ENSG00000253244, ENSG00000253320,
ENSG00000253553, ENSG00000253639, ENSG00000253771, ENSG00000253975, ENSG00000254418, ENSG00000254536, ENSG00000254607, ENSG00000254678, ENSG00000254974, ENSG00000254984, ENSG00000255091, ENSG00000255198, ENSG00000255309, ENSG00000255342, ENSG00000255513, ENSG00000255921, ENSG00000256206, ENSG00000256377, ENSG00000256632, ENSG00000258082, ENSG00000258457, ENSG00000258538, ENSG00000259060, ENSG00000259132, ENSG00000259171,
ENSG00000259316, ENSG00000259353, ENSG00000259564, ENSG00000259664, ENSG00000259846, ENSG00000260068, ENSG00000260340, ENSG00000260488, ENSG00000260887, ENSG00000261281, ENSG00000261315, ENSG00000261348, ENSG00000261439, ENSG00000261457, ENSG00000261732, ENSG00000262660, ENSG00000264216, ENSG00000264772, ENSG00000265060, ENSG00000265126, ENSG00000265342, ENSG00000266904, ENSG00000267269, ENSG00000267335, ENSG00000268564,
ENSG00000268750, ENSG00000268804, ENSG00000269025, ENSG00000269110, ENSG00000269172, ENSG00000270099, ENSG00000270577, ENSG00000270593, ENSG00000270996, ENSG00000271013, ENSG00000271565, ENSG00000271849, ENSG00000272663, ENSG00000272772, ENSG00000273297, ENSG00000273870, ENSG00000274381, ENSG00000274655, ENSG00000275307, ENSG00000275527, ENSG00000275547, ENSG00000277502, ENSG00000277516, ENSG00000279035, ENSG00000279156,
ENSG00000279348, ENSG00000279520, ENSG00000279538, ENSG00000279655, ENSG00000279703, ENSG00000279754, ENSG00000279865, ENSG00000279886, ENSG00000280155, ENSG00000280198, ENSG00000280394, ENSG00000281167, ENSG00000281889, ENSG00000282413, ENSG00000282527, ENSG00000283618, ENSG00000283623, EP400, EPB41L3, EPHA1, EPIST, EPS8, EPS8L3, ERBB2, ERBB3,
ERCC1, ERCC6L, ERLEC1, ERVV-1, ESD, ESR2, ETNK2, EXD2, EXOC2, EXTL1, EZR-AS1, FAF2, FAIM2, FAM131C, FAM174B, FAN1, FANCD2, FASN, FAXC, FBRS, FBXL13, FBXL17, FBXO15, FBXO31, FBXO38,
FBXO44, FBXW5, FCRL6, FEM1A, FEM1B, FEN1, FGD4, FGFR3P3, FHL1, FJX1, FLAD1, FLI1, FLII, FLNC, FMC1, FMC1-LUC7L2, FNDC3B, FNIP2, FOSL2, FOXO1, FOXRED1, FRMD3, FRMPD2, FRY, FTH1P6,
FTSJ3, FUNDC1, FYB2, FZD4, GAB1, GABARAPL1, GABPB2, GABRA4, GALNS, GAPVD1, GAS2, GCAT, GCN1, GGA3, GHET1, GHR, GINS3, GJC2, GLB1, GLRX, GLUL, GLYCTK, GMDS, GMNN, GNE,
GNG3, GOLIM4, GPBAR1, GPR132, GPR155, GPT2, GRAMD2A, GRAMD4, GRAP2, GRB10, GRB2, GREB1, GREB1L, GRHL1, GRK2, GRN, GRSF1, GSAP, GSE1, GSTA4, GSTM5, GTF3A, GUCY2D, GUCY2GP, GYPC,
GZF1, H1-7, H1-8, H3C9P, H3P46, H4C8, HBS1L, HCG20, HDAC7, HDAC9, HDC, HDGF, HEATR5A, HEATR5A-DT, HECW1, HEXD, HGD, HGF, HGS, HIPK2, HJV, HK3, HLFP1, HMBOX1, HMGB3P29,
HMGN2, HMGN4, HMGXB4, HMSD, HNF4G, HNRNPA1L3, HOXA7, HPS4, HRCT1, HRH1, HSBP1, HSD17B7, HSF1, HSP90AB1, HSP90B1, HSPA5-DT, HSPA6, HTR1A, HTRA2, IAH1, ICAM5, ID1, ID2-AS1, IDE, IFRD2,
IFT80, IGFBP2, IGHV5-51, IGLV8-61, IKZF4, IL11RA, IL17RE, IL2RA, IL5RA, ILF2, IMPDH1, IMPDH2, ING4, INPP4B, INPP5F, INPPL1, INSYN2B, INTS1, INTS2, IQCK, IQCN, IQGAP2, IRF8, ITGAE, ITGB5,
ITPA, ITPR1, JMJD1C-AS1, JUNB, KAT14, KBTBD6-DT, KCNB1, KCNK6, KCTD10, KDM2B, KDM4D, KDM8, KLC4, KLF6, KLHDC8B, KLHL34, KMT2A, KNL1, KRAS, KRT18, KRT19, KRT6A, KRT7, KRTAP16-1, KRTAP4-11,
KYAT1, LACTB, LAD1, LAMA5, LAMA5-AS1, LAP3, LASP1, LBX1, LCOR, LDC1P, LDLR, LENEP, LGALS3BP, LIF-AS1, LIFR, LIG1, LIN28A, LINC00200, LINC00240, LINC00317, LINC00635, LINC00667, LINC00907, LINC00951, LINC01013,
LINC01214, LINC01435, LINC01500, LINC01586, LINC01623, LINC01950, LINC01962, LINC01980, LINC02024, LINC02181, LINC02236, LINC02284, LINC02453, LINC02473, LINC02540, LINC02609, LINC02684, LINC02709, LINC02723, LINC02739, LINC02803, LINC02848, LINC03126, LINGO1, LLGL2,
LMAN1L, LMNA, LNCMB2, LOC100128079, LOC100287808, LOC100289206, LOC100419692, LOC100420323, LOC100505985, LOC100506274, LOC100996660, LOC101928266, LOC101928446, LOC101929413, LOC101929494, LOC102723690, LOC102723878, LOC102724087, LOC105370802, LOC105370941, LOC105373411, LOC105376805, LOC107985659, LOC107986951, LOC124900311,
LOC124900538, LOC124901619, LOC124902824, LOC124904434, LOC124904582, LOC124904778, LOC124905349, LOC644169, LOXL1-AS1, LPAR6, LRP3, LRPPRC, LRRC17, LRRC25, LRRC32, LRRC32-AS1, LRRC41, LRRC77P, LRRFIP2, LRRK1, LRRTM3, LRTM2, LTA4H, LTBP3, LTBR,
LYLDT1, LYPD1, LYSMD1, LYZL6, MACF1, MACROD1, MAD2L1BP, MALAT1, MAN2A1, MAN2B2, MAP1LC3B, MAP3K19, MAPKAPK5, MARF1, MARK2, MAST2, MATCAP1, MAU2, MBD6, MBTPS1, MCAM, MCM2, MCRIP2, MDH1, MDM2,
MECOM-AS1, MED11, MED16, MED24, MEN1, Metazoa_SRP, METTL25, METTL26, MFAP2, MFSD1, MGA, MGRN1, MICAL2, MICB, MIDEAS, MIF, MIR154, MIR181D, MIR190B, MIR221, MIR222, MIR365BHG, MIR3908, MIR3929, MIR4266,
MIR4274, MIR4299, MIR4421, MIR4515, MIR4521, MIR4701, MIR4762, MIR4787, MIR499B, MIR548W, MIR6069, MIR616, MIR6500, MIR6745, MIR6854, MIR892C, MIR99B, MIS12, MISP3, MITF, MKS1, MLST8, MORN2, MPHOSPH8, MPHOSPH9,
MPP3, MPRIP, MROH8, MRPL1, MRPL12, MRPS15, MRPS23, MRPS25, MRPS27, MRPS33, MRPS35, MRTFA, MSL1, MTCO3P12, MTND2P40, MTND3P1, MTRR, MTSS1, MVB12A, MXD1, MYCBPAP, MYDGF, MYG1, MYL11, MYLK3,
MYNN, MYO1F, MYO3A, MYOF, MYOM2, MYORG, NAP1L4, NAV2, NBR1, NCOA6, NCOA7, NDFIP1, NDUFA3, NDUFB10, NDUFB3, NDUFS1, NDUFS2, NDUFS7, NECAP1, NENFP1, NF1, NFASC, NFIC, NGEF, NIBAN3,
NIPA2, NIPAL1, NISCH, NMNAT2, NNMT, NOD2, NODAL, NOL7, NOS3, NOTO, NR1H3, NR2F2-AS1, NR4A1, NR5A1, NRBP1, NRP1, NRP2, NSD2, NT5C, NT5C2, NT5DC4, NXF3, NXNL2, NXPH1, ODF1,
OGFOD2, OGFOD3, OGG1, OR1E3, OR2L8, OR2S1P, OR4C10P, OR4C49P, OR52K1, OR5AU1, OR5G5P, OR7E22P, OR7E47P, OSBPL3, OSTCP2, OVCH2, P2RY12, P2RY2, P3H3, P3R3URF, P3R3URF-PIK3R3, PABPC1, PACC1, PACSIN3, PALB2,
PAMR1, PANK4, PAOX, PARP10, PARP2, PAXBP1, PAXIP1, PCED1B, PCLAF, PCLO, PCP4L1, PDCD7, PDE3B, PDE4B, PDE6B, PDE8B, PDE9A, PDIA2, PDILT, PDZD4, PEAR1, PEBP4, PELATON, PER2, PER3,
PET117, PEX13, PEX16, PEX3, PGAM2, PGR, PHF19, PHF21A, PHKA2, PHLDB2, PIGG, PIR, PITPNM2, PKD1, PKD1L1-AS1, PLA2G2C, PLA2G4F, PLAU, PLCE1, PLCE1-AS2, PLD2, PLEKHG2, PLEKHG3, PLOD3, PLPP3,
PLXDC1, PMAIP1, PNPLA1, PODNL1, POGLUT2, POLE, POLG, POLG-DT, POLK, POLM, POLR1B, POLR1F, POLR3E, POMGNT1, POMT1, PON3, PPEF1, PPFIA3, PPL, PPM1F, PPP1CA, PPP1R12C, PPP1R3E, PPP2CA, PPP3CA,
PPP4R1, PPP6R3, PRANCR, PRDM7, PRKAR1B, PRKCA, PRKCZ, PRMT5, PRMT5-DT, PRNP, PRPF31, PRPF8, PRR14L, PRSS35, PSD4, PSMA1, PSMB3, PSMC5, PSMD3, PSME2, PSME2P6, PSORS1C1, PTCD1, PTCSC3, PTDSS2,
PTGER4, PTGR3, PTK7, PTPN1, PTPN9, PTPRVP, PTPRZ1, PUF60, PUS10, PXDN, PXMP2, QSER1, QTRT2, R3HDM4, RAB11A, RAB25, RAB26, RAB37, RAB43, RAB5IF, RABAC1, RAC1, RAC3, RACK1, RADX,
RAF1, RALB, RANBP10, RANBP17, RAPH1, RARA, RASAL2, RASAL2-AS1, RASSF10, RBCK1, RBM24, RBM33, RBM4, RBM42, RBM5, RBM8A, RBSN, RCN1, RDH8, RECQL5, RERGL, RFC4, RFX2, RHBDD1, RHOBTB3,
RHOJ, RIF1, RIN1, RIN3, RIPOR3, RMND5A, RMRP, RN7SK, RN7SKP178, RN7SL1, RN7SL2, RN7SL341P, RN7SL40P, RN7SL42P, RN7SL442P, RN7SL459P, RN7SL531P, RN7SL752P, RN7SL783P, RN7SL794P, RN7SL868P, RNA5SP134, RNA5SP145, RNA5SP206, RNA5SP221,
RNA5SP439, RNA5SP440, RNA5SP46, RNA5SP531, RNA5SP67, RNASE11, RNASE4, RNF145, RNF207, RNF216-IT1, RNF220, RNF227, RNF8, RNPEPL1, RNU1-30P, RNU6-1, RNU6-1102P, RNU6-2, RNU6-244P, RNU6-528P, RNU6-7, RNU6-8, RNU6-855P, RNU6-9, RNU6-992P,
RNU6ATAC, RNU6ATAC19P, RNU6ATAC41P, RNY1, RNY3, RNY4, RPA2, RPH3A, RPL17P20, RPL18A, RPL22, RPL31P38, RPL32P20, RPL9P17, RPL9P24, RPPH1, RPS10, RPS10-NUDT3, RPS14P7, RPS2, RPS27P30, RPS29, RPS4Y1P1, RPS5, RPUSD2,
RSRC1, RTKN2, RTN4R, RUFY1, RUFY1-AS1, RUNX2, S100A1, S100A13, S100A5, S100PBP, S100Z, SACM1L, SAFB2, SAMD12, SAR1B, SATB2, SCLY, SDCBP, SEC22B, SEC61B, SECISBP2, SEL1L2, SELL, SEM1, SEMA4A,
SEMA4G, SEMA5B, SEMA6C, SEPTIN8, SERF2, SERPINA12, SESTD1, SETDB2, SF3A1, SFTA2, SH3KBP1, SHBG, SHF, SHFL, SHMT2, SIN3A, SIPA1L1, SIPA1L2, SIRPG, SKOR1, SLA, SLC12A5, SLC12A8, SLC16A7, SLC1A4,
SLC25A14, SLC25A3, SLC25A6P6, SLC27A4, SLC2A14, SLC38A5, SLC38A8, SLC41A1, SLC46A1, SLC47A2, SLC4A8, SLC66A2, SLC6A17-AS1, SLC6A2, SLC9A2, SLCO3A1, SLEAR, SMAD4, SMARCAL1, SMARCC2, SMARCD2, SMC4, SMG6, SMIM19, SMPDL3A,
SMU1, SNAP25, SNHG32, SNORA78, SNORA9, SNORD115-26, SNORD115-32, SNORD115-7, SNORD21, SNORD48, SNORD96A, SNRPA, SNRPB2, SNX1, SNX18, SNX24, SNX29, SNX8, SOCS5P1, SORCS3, SORL1, SOS1, SOWAHB, SOX6, SPACA6,
SPACA6-AS1, SPARC, SPG21, SPINK2, SPMIP4, SPRR4, SPTLC1, SRL, SRPK2, SRPRA, SRRM2, SRRM2-AS1, SRSF5, SSPN-AS1, ST3GAL4, ST7L, STAB1, STAR, STARD3, STAT2, STAU1, STEAP2-AS1, STK25, STPG4, STRN4,
STX17, STX1A, STX1B, SUN1, SYNE1, SYNJ2BP, SYNJ2BP-COX16, TAF1D, TAF3, TAGLN, TAGLN3, TANAR, TANGO2, TANGO6, TAOK3, TARS2, TARS3, TBC1D1, TBC1D14, TBC1D2, TBXAS1, TCEA1, TCEA2, TCF25, TCF7L2,
TCHP, TCOF1, TCP11L2, TEN1, TEN1-CDK3, TENM4, TEX2, TFPT, TFR2, TG, TGFB3, TGFBI, TGIF1, TGM4, TH2LCRR, THAP4, THRA, TIA1, TIPARP, TLN2, TMA7, TMEM109, TMEM11, TMEM11-DT, TMEM132B,
TMEM145, TMEM167B, TMEM25, TMEM259, TMEM43, TMEM63C, TMEM94, TMPRSS6, TNF, TNFRSF25, TNFSF15, TNS2, TNS2-AS1, TOMM7, TOP1MT, TOX2, TP53BP1, TP53TG3GP, TP73, TPD52, TPD52L1, TPM2, TPM4, TPRG1, TRAF2,
TRAJ45, TRAJ57, TRAPPC14, TRAPPC2, TRAPPC2L, TRBV24-1, TRGJ2, TRIM15, TRIM41, TRIM60P19, TRMU, TRO, TRPM3, TRPV3, TSHZ3, TSNAXIP1, TSR2, TTC36-AS1, TTLL11-IT1, TTYH1, TUBA1A, TUBA8, TUG1, TXNIP, TYW1,
TYW3, U2SURP, U2SURP-AS1, UBAP2L, UBE2G2, UBE2I, UBE3D, UBR1, UQCC3, USP30, USP49, USP53, USP54, VAMP4, VARS2, VASP, Vault-3, VAV1, VGLL4, VIPR1, VN1R67P, VOPP1, VPS11, VPS13D, VPS28,
VPS35L, VPS72, VTRNA1-1, VTRNA1-2, VTRNA1-3, VTRNA2-1, VWA7, WARS1, WBP2, WBP4, WDPCP, WDR12, WDR25, WDR37, WIPI1, WIZ, WNT5A, WRAP53, WRNIP1, WSB2, WWP2, XIST, XKR4, XRCC3, XRCC5,
XXYLT1, YARS1, YJEFN3, YPEL3, Y_RNA, Z92544.2, ZAP70, ZAR1L, ZBED3, ZBED3-AS1, ZBTB38, ZC3H12A, ZCCHC2, ZDHHC1, ZDHHC14, ZDHHC16, ZDHHC17, ZDHHC3, ZEB2, ZFP14, ZFP36L1, ZFP64, ZFYVE21, ZFYVE28, ZHX3,
ZMYM3, ZMYND19, ZNF213-AS1, ZNF225, ZNF225-AS1, ZNF292, ZNF320, ZNF402P, ZNF418, ZNF432, ZNF433-AS1, ZNF474, ZNF532, ZNF568, ZNF569, ZNF56P, ZNF578, ZNF587B, ZNF626, ZNF668, ZNF69, ZNF70, ZNF732, ZNF76, ZNF790,
ZNF804A, ZNF839, ZNF853, ZNHIT3
